# Cystic Fibrosis Of Pancreas

Organism: Homo sapiens
Source: Enrichr library GeDiPNet 2023
Set type: genes associated with a disease
Resource: http://gedipnet.bicnirrh.res.in/

Genes (9):
CFTR, DCTN4, ENG, FCGR2A, SCNN1A, SCNN1B, SCNN1G, TGFB1, TNFRSF1A
